PMC2936296__F2
Homo sapiens, Harmonizome dataset PFOCR Pathway Figure Associations 2024

RIG-I signalling pathway (Pathway Figure Optical Character Recognition, )

Study: PMC2936296
Link: https://pfocr.wikipathways.org/figures/PMC2936296__F2.html
Set type: pathway
Association: protein-pathway associations extracted from figures in published literature
Measurement: association by literature curation

Genes (9):
ATG12 MAF MAK MAVS RALA RELA TEK TH TRA
